Relations of Homo sapiens STS in curated interaction databases, through Pathway Commons

STS interacts with A2M (IntAct) [PMID 17174955]; ABCB8 (IntAct/BioGRID) [PMID 28514442, 33961781]; ACTB (IntAct) [PMID 17174955]; ALG9 (IntAct/BioGRID) [PMID 28514442, 33961781]; ALPP (IntAct) [PMID 17174955]; APOD (IntAct) [PMID 17174955]; ARL8B (IntAct) [PMID 17174955]; ASAH1 (IntAct) [PMID 17174955]; ASCL1 (BioGRID) [PMID 33961781]; ATP11C (IntAct/BioGRID) [PMID 28514442, 33961781]; ATP5F1A (IntAct) [PMID 17174955]; ATP5F1B (IntAct) [PMID 17174955]; ATP6V0D1 (IntAct) [PMID 17174955]; ATP6V1A (IntAct) [PMID 17174955]; ATP6V1B2 (IntAct) [PMID 17174955]; AZU1 (IntAct) [PMID 17174955]; CAPN6 (IntAct) [PMID 17174955]; CBL (IntAct) [PMID 15159412]; CCR1 (BioGRID) [PMID 33961781]; CISD2 (IntAct/BioGRID) [PMID 28514442, 33961781]; CKAP4 (IntAct/BioGRID) [PMID 28514442, 33961781]; CKMT1A (IntAct) [PMID 17174955]; CKMT1B (IntAct) [PMID 17174955]; CLEC12B (BioGRID) [PMID 33961781]; CLRN2 (BioGRID) [PMID 33961781].
STS interacts with CTSG (IntAct) [PMID 17174955]; CYP11A1 (IntAct) [PMID 17174955]; CYP19A1 (IntAct) [PMID 17174955]; DDOST (IntAct) [PMID 17174955]; DLST (IntAct) [PMID 17174955]; FUT8 (IntAct/BioGRID) [PMID 28514442, 33961781]; FZD2 (BioGRID) [PMID 33961781]; GAPDH (IntAct) [PMID 17174955]; GBA1 (IntAct) [PMID 17174955]; GJA1 (IntAct/BioGRID) [PMID 28514442, 33961781]; GLB1 (IntAct) [PMID 17174955]; GOLGA5 (IntAct/BioGRID) [PMID 28514442, 33961781]; GPHN (IntAct/BioGRID) [PMID 28514442]; GUSB (IntAct) [PMID 17174955]; HSPA5 (IntAct) [PMID 17174955]; HSPD1 (IntAct) [PMID 17174955]; JAG2 (IntAct/BioGRID) [PMID 28514442, 33961781]; LMBR1 (IntAct/BioGRID) [PMID 28514442, 33961781]; LMF2 (BioGRID) [PMID 33961781]; LRRC8A (IntAct/BioGRID) [PMID 28514442, 33961781]; LYZL1 (IntAct/BioGRID) [PMID 28514442, 33961781]; MAOA (IntAct) [PMID 17174955]; MBOAT7 (IntAct/BioGRID) [PMID 28514442]; MPO (IntAct) [PMID 17174955]; PRTN3 (IntAct) [PMID 17174955].
STS interacts with RETREG2 (IntAct/BioGRID) [PMID 28514442, 33961781]; SCARB2 (IntAct) [PMID 17174955]; SCGB2A2 (BioGRID) [PMID 33961781]; SIDT2 (IntAct/BioGRID) [PMID 28514442]; SLC25A5 (IntAct) [PMID 17174955]; SLC25A6 (IntAct) [PMID 17174955]; SLC30A1 (IntAct/BioGRID) [PMID 28514442, 33961781]; SUMF1 (IntAct/BioGRID) [PMID 28514442, 33961781]; TBC1D22B (IntAct/BioGRID) [PMID 28514442, 33961781]; TGOLN2 (BioGRID) [PMID 35696571]; TMEM214 (IntAct/BioGRID) [PMID 28514442, 33961781]; TPP1 (IntAct) [PMID 17174955]; TSPAN16 (BioGRID) [PMID 33961781]; VDAC1 (IntAct) [PMID 17174955]; WNT8A (BioGRID) [PMID 33961781]; ZDHHC6 (IntAct/BioGRID) [PMID 28514442, 33961781].